Organism: Homo sapiens
Source: Enrichr library Virus-Host PPI P-HIPSTer 2020
Set type: human proteins that interact, or are predicted to interact, with a virus or viral protein
Resource: http://phipster.org/

Genes (109):
RB1, EPB41L5, FRMD6, LYN, SQSTM1, UBL4B, FRMD3, USP48, BAIAP2L1, HERPUD1, FRMD5, TK1, UBQLN2, TMUB2, NF2, ISG15, VCP, UBL5, FAF1, HSPA5, SPTA1, FYN, ZFAND4, STAT1, EP300,
ASPSCR1, UBQLN3, UBFD1, SHARPIN, NFATC2IP, NEDD8, SNX31, HERPUD2, RAD23A, STAT3, EZR, OASL, EPB41L1, FRMD1, FERMT3, FRMPD4, UBXN2A, EPB41, RBL1, RBL2, PTPN21, EPB41L4A, ING4, UBD, XPO6,
UBXN6, TRIM28, UBC, FERMT2, PFAS, FRMD8, HSPA4, JAK2, NUB1, SPTBN2, SUMO2, MSN, BCAR1, EPB41L2, MACF1, B2M, UHRF1, APP, UBQLN1, NCK1, UBB, NPLOC4, BRAF, DDI2, UBQLN4,
SUMO3, DDI1, EPB41L3, UBTD2, FRMD4B, FRMD7, USP11, STX6, TMUB1, SF3A1, SDE2, FN1, PTPN3, RAD23B, SPTB, UBTD1, PTPN14, RPS27A, YWHAH, SPTBN5, FRMPD3, IQUB, TLN2, BAG6, CHRNB1,
UBA52, FAU, FRMD8P1, GRB2, UBQLNL, USP15, RBCK1, UHRF2, ANKUB1

Gene list: SARS coronavirus P2 full_polyprotein 1..7073
